Organism: Pseudomonas aeruginosa PAO1
Source: Gene Ontology annotations
Aspect: molecular function
Evidence codes: IEA electronic annotation

Genes annotated directly (1):
- ilvH: enables, IEA

GO term: acetolactate synthase regulator activity
Binds to and modulates the activity of acetolactate synthase.
Identifier: GO:1990610
Parent terms: is a enzyme regulator activity
